Organism: Homo sapiens
Source: Enrichr library Orphanet Augmented 2021
Set type: genes associated with a disease
Resource: http://www.orphadata.org/

Genes (102):
- PRKAA2 (protein kinase AMP-activated catalytic subunit alpha 2)
- NUAK1 (NUAK family kinase 1)
- TEAD1 (TEA domain transcription factor 1)
- FKBP10 (FKBP prolyl isomerase 10)
- GFPT2 (glutamine--fructose-6-phosphate transaminase 2)
- PFN2 (profilin 2)
- PCDH18 (protocadherin 18)
- EDNRA (endothelin receptor type A)
- LRIG3 (leucine rich repeats and immunoglobulin like domains 3)
- GLRB (glycine receptor beta)
- CCN2 (cellular communication network factor 2)
- CALD1 (caldesmon 1)
- SRPX (sushi repeat containing protein X-linked)
- MAP1B (microtubule associated protein 1B)
- GPR161 (G protein-coupled receptor 161)
- FLNC (filamin C)
- LRCH2 (leucine rich repeats and calponin homology domain containing 2)
- CAP2 (cyclase associated actin cytoskeleton regulatory protein 2)
- CAVIN1 (caveolae associated protein 1)
- ADGRL2 (adhesion G protein-coupled receptor L2)
- MPDZ (multiple PDZ domain crumbs cell polarity complex component)
- EDIL3 (EGF like and discoidin domains 3)
- MID1 (midline 1)
- ANTXR1 (ANTXR cell adhesion molecule 1)
- LAMB1 (laminin subunit beta 1)
- GJA1 (gap junction protein alpha 1)
- PARVA (parvin alpha)
- PTPN21 (protein tyrosine phosphatase non-receptor type 21)
- NKX2-5 (NK2 homeobox 5)
- TUSC3 (tumor suppressor candidate 3)
- SNAI2 (snail family transcriptional repressor 2)
- FAT4 (FAT atypical cadherin 4)
- DPYSL3 (dihydropyrimidinase like 3)
- LIFR (LIF receptor subunit alpha)
- PTPN14 (protein tyrosine phosphatase non-receptor type 14)
- RAI14 (retinoic acid induced 14)
- COL4A6 (collagen type IV alpha 6 chain)
- EFNB3 (ephrin B3)
- FHOD3 (formin homology 2 domain containing 3)
- DKK3 (dickkopf Wnt signaling pathway inhibitor 3)
- RASSF8 (Ras association domain family member 8)
- COL5A2 (collagen type V alpha 2 chain)
- SERPINH1 (serpin family H member 1)
- TMEM47 (transmembrane protein 47)
- SLIT2 (slit guidance ligand 2)
- FAT1 (FAT atypical cadherin 1)
- PTPRG (protein tyrosine phosphatase receptor type G)
- COL4A5 (collagen type IV alpha 5 chain)
- FERMT2 (FERM domain containing kindlin 2)
- GLI2 (GLI family zinc finger 2)
- MFAP2 (microfibril associated protein 2)
- PRTG (protogenin)
- LARP6 (La ribonucleoprotein 6, translational regulator)
- SCARA3 (scavenger receptor class A member 3)
- ROBO1 (roundabout guidance receptor 1)
- FSTL1 (follistatin like 1)
- SGCE (sarcoglycan epsilon)
- PLS3 (plastin 3)
- FBXL7 (F-box and leucine rich repeat protein 7)
- FZD8 (frizzled class receptor 8)
- COL4A2 (collagen type IV alpha 2 chain)
- CACNA2D1 (calcium voltage-gated channel auxiliary subunit alpha2delta 1)
- GPR176 (G protein-coupled receptor 176)
- AKAP12 (A-kinase anchoring protein 12)
- KIRREL1 (kirre like nephrin family adhesion molecule 1)
- P3H3 (prolyl 3-hydroxylase 3)
- CHST3 (carbohydrate sulfotransferase 3)
- CDH2 (cadherin 2)
- COL4A1 (collagen type IV alpha 1 chain)
- GPC6 (glypican 6)
- RBFOX2 (RNA binding fox-1 homolog 2)
- FIGN (fidgetin, microtubule severing factor)
- GNG12 (G protein subunit gamma 12)
- SMARCA1 (SNF2 related chromatin remodeling ATPase 1)
- SUSD5 (sushi domain containing 5)
- SFRP1 (secreted frizzled related protein 1)
- CSRP2 (cysteine and glycine rich protein 2)
- GPX8 (glutathione peroxidase 8 (putative))
- EFEMP1 (EGF-like fibulin extracellular matrix protein 1)
- NCKAP1 (NCK associated protein 1)
- LRP4 (LDL receptor related protein 4)
- RND3 (Rho family GTPase 3)
- PCDH7 (protocadherin 7)
- OBSL1 (obscurin like cytoskeletal adaptor 1)
- FGF2 (fibroblast growth factor 2)
- YAP1 (Yes1 associated transcriptional regulator)
- NES (nestin)
- PABPC4L (poly(A) binding protein cytoplasmic 4 like)
- KIF7 (kinesin family member 7)
- CCN1 (cellular communication network factor 1)
- CNN3 (calponin 3)
- GLI3 (GLI family zinc finger 3)
- WWTR1 (WW domain containing transcription regulator 1)
- TENM3 (teneurin transmembrane protein 3)
- TJP1 (tight junction protein 1)
- DZIP1 (DAZ interacting zinc finger protein 1)
- SYDE1 (synapse defective Rho GTPase activating protein 1)
- SMO (smoothened, frizzled class receptor)
- ENAH (ENAH actin regulator)
- SNX7 (sorting nexin 7)
- AMOTL2 (angiomotin like 2)
- FRMD6 (FERM domain containing 6)

Gene set: Hypoplastic left heart syndrome ORPHA:2248
